Organism: Homo sapiens
Source: ChEA3 tissue library, cervix
Content: genes co-expressed with the factor in samples of this tissue

Co-expressed genes (300):
PEG3, PGM5, DAAM2, STON1-GTF2A1L, TMEM26, RASGRF2, ARHGEF25, LAMA2, IRAG1, ADGRL3, KCNMA1, PTPRD, PABPC5, TMEM200C, KALRN, PODN, CCDC85A, LDB2, GASK1B, LRRC32, CACNA1C, SYT9, IDS, NXF4, GOLGA8VP,
XYLT1, RP11-815J4.6, SLC1A7, DPT, MRGPRF, TMEM132B, SEMA5A, THSD7A, IRS4, SCN2A, CYP2U1, PPFIA2, ADCY4, AC010091.1, SCN3A, DDIT4L, TRO, SSPN, ZNF300P1, BAALC, KCNJ8, RAI2, FAM228A, TSPAN11, TMEM98,
RP11-248C1.3, NEFL, SHC3, ZNF32, PRKG1, ARMCX4, ZFTA, RUNX1T1, ABCB4, LARGE1, GOLM2, TRIL, RNASE4, ZNF423, IQSEC3, RP11-632K20.2, AMD1P1, MTURN, PLXNA4, GDF7, LGR5, ASXL3, AF001550.9, APOD, CHL1,
RP11-611L7.2, KLF17P2, RP11-136C24.3, CCDC181, GASK1A, ARMH4, PGR, ERMAP, CBR3, CLVS2, RP11-566K19.5, HSD17B6, SCN9A, APBA1, CCDC80, SBSN, CLSTN2, SFRP4, CPO, PIWIL4, PRICKLE2, DCHS1, TRPV2, JAZF1, TMEM229A,
HOXA10, ZFP90, ATE1OSP, LARP6, LMOD1, ZCCHC18, CFTR, FREM1, PIP4P2, IGSF22, FAM90A26, ACTG2, CACNA1H, NCAM1, RP11-89K11.1, TUBA1A, RP11-903H12.5, ITGBL1, OR10AB1P, DES, RP11-748H22.1, FXYD6, PABPC1P4, FER1L6, SPON1,
OR2C3, ARSL, CILP, CD27, CTTNBP2NL, WFIKKN2, PCBP3, SMO, SLIT3, HOXA9, SNRPCP3, DIRC3, AKTIP, ZCCHC12, OR2A9P, GLUD2, UPP2, RPL23AP49, RIMBP2, STARD13, CGNL1, ENPP7P10, SLC24A3, ENPP7P5, ZNF404,
ACTA2, TTLL1, SERTM2, ITGA9, GRM5, EVX1, ALDOB, ZRANB1, SEC16B, SEMA6A, TNNI3K, ATOSA, MOCS1, SLC18A2, ERICH2, IQUB, DPYS, TEX26, RP6-24A23.6, AC010547.9, YTHDF3, GLYATL1P2, RP3-393P12.1, ETNK2, RP11-301M17.1,
VASH1, R3HDM2, BBOF1, VSTM4, C3orf80, STARD5, RP11-266K4.1, CPEB2, CAPN3, TMF1, FIGNL2, LINC02881, HSD3BP5, PPP1R2P4, LAMP5, PRLR, KIZ, ADH1A, SELENON, PPIEL, P2RY1, PLAC9, ERLEC1P1, PI16, ADAMTS19,
RP4-631H13.6, CLEC3B, RP11-119D9.4, ACSM5, SLC5A9, PTCHD3P1, TPBGL, WEE2, KRTAP5-11, AC108938.5, FGF14, HTR2A, NTF3, HSD3B1, ZNF322, TRIM26BP, FMO2, NCK2, TSPEAR, REP15, RP11-1277A3.2, CA3, ACSM1, SMIM10L2B, SALL2,
THBS4, ELN, OAZ2, GS1-259H13.13, NBPF7P, MYL9, RP11-203P23.2, RP11-294C11.11, GUCY2C, TPTE2P5, FAM90A24, H3-7, CDX1, RP11-848P1.9, RPS21P4, DEFB109D, OR7E101P, GPAA1P1, GNG2, RP13-228J13.10, RP11-307N16.6, PGBD4P3, RP11-522B15.6, RP11-182J1.14, UBE2Q2P16,
TET1, TRPC5OS, RP11-1223D19.1, AC055876.1, FAM25G, AC092835.2, CSPG4P11, OR5BA1P, CDR1, TFF3, CELF6, TPTE2P1, C1QTNF7, IGSF5, RP11-795F19.5, OR2A1, RP11-119J18.1, RASA4DP, RP11-211N8.3, INHCAP, RP11-50E11.2, TGFB3, TDH, HSD3BP4, IGFBP7,
ERICH6, SMIM10L2A, RP11-369J21.13, ZNF729, HMGN2P15, AC007875.2, RAB44, TPTE2, CYP2G1P, CIDEC, FAM90A2P, AC018804.6, RP11-100G15.10, PKHD1L1, RTL1, FXYD2, RP13-726E6.2, RP11-113C12.4, ZNF137P, AC090958.5, AC213203.1, GPAA1P2, MRPS6, AC144568.4, GXYLT1P4

Transcription factor: FOXN3 (forkhead box N3)
